Phenotype: abnormally split primary heart field
Species: Xenopus laevis
Database: Xenbase phenotype annotations
Description: Abnormal(ly) split of primary heart field (Temporary definition).
Identifier: XPO:0115700

Genes whose perturbation gives this phenotype (3):
- fn1.L (fibronectin 1 L homeolog): morpholino injection PMID:22863744
- fn1.S (fibronectin 1 S homeolog): morpholino injection PMID:22863744
- wnt11b.L (wingless-type MMTV integration site family, member 11B L homeolog): morpholino injection PMID:18981481
